# Hellp syndrome

Organism: Homo sapiens
Source: miEAA, MNDR precursor

microRNAs (3):
- hsa-mir-122
- hsa-mir-758
- hsa-mir-133a-1
